Organism: Homo sapiens
Source: Enrichr library CellMarker 2024
Set type: marker genes of a cell type
Resource: http://bio-bigdata.hrbmu.edu.cn/CellMarker/

Genes (20):
IL3RA, CD4, THBD, CD38, NELL1, MRC1, TOP2A, ITGAX, RGS1, XCR1, LAMP3, CCL17, CD1C, CD1A, CD68, LILRA4, TYROBP, UBE2C, GZMB, CD14

Gene list: Dendritic Cell Skin Human
